Gene list: neural keel
Species: Danio rerio
Database: FishEnrichr library Phenotype GeneRIF
Set type: genes linked to the term through PubMed papers that mention both

Genes (20):
- cdh6 (cadherin 6)
- cdh7a (cadherin 7a)
- dlx5a (distal-less homeobox 5a)
- dlx6a (distal-less homeobox 6a)
- efnb2a (ephrin B2a)
- epha4a (eph receptor A4a)
- fgf3 (fibroblast growth factor 3)
- fgf8a (fibroblast growth factor 8a)
- foxd3 (forkhead box D3)
- gli2b (GLI family zinc finger 2b)
- hoxb1b (homeobox B1b)
- nectin1a (nectin cell adhesion molecule 1a)
- nectin1b (nectin cell adhesion molecule 1b)
- notch1a (notch receptor 1a)
- numb (NUMB endocytic adaptor protein)
- pard3ab (par-3 family cell polarity regulator alpha, b)
- pcdh19 (protocadherin 19)
- scrib (scribble planar cell polarity protein)
- shha (sonic hedgehog signaling molecule a)
- stmn4 (stathmin-like 4)
